Organism: Xenopus laevis
Source: Gene Ontology annotations
Aspect: molecular function
Evidence codes: IEA electronic annotation

Genes annotated directly (1):
- taf3.S (TATA-box binding protein associated factor 3 S homeolog): enables, IEA

GO term: transcription regulator inhibitor activity
A molecular function regulator that inhibits the activity of a transcription regulator via direct binding and/or post-translational modification.
Identifier: GO:0140416
Parent terms: is a molecular function inhibitor activity
